ZNF76 (zinc finger protein 76)
Homo sapiens, ChEA3 tissue library, upper GI

Content: genes co-expressed with the factor in samples of this tissue

Co-expressed genes (300):
FMO6P, LRRC20, AC073069.2, PABPC1P7, DNAJC19P1, RP11-820I16.2, RP11-1281K21.1, RP11-241F15.7, CHORDC2P, PAPOLB, KNOP1P4, ZPR1P1, PABPC1P8, HMGB1P21, PLXNB3, AL358852.1, CMTM2, SEC14L1P1, TMEM178A, PTMAP1, RP11-520B13.8, SNX18P8, LY6G6D, RPL21P132, RP11-809N8.5,
MTCO2P11, CHRNA1, RPL9P18, DPEP1, RPS4XP8, RP11-75L1.2, ARHGEF7, C17orf107, KLRC1, INPP5J, SP6, TMC3, RP11-307O1.1, RP11-1415C14.4, RP11-42D20.1, SAP25, GPRIN2, RPL7P60, DOLK, GPR155, BRPF3, CILK1, CBX3P3, BRIP1, TBX21,
PDE4B, ARMC5, SEPTIN9, EEF1DP3, FAM20C, RPS4XP21, SULT4A1, ARPC1A, PAFAH1B1, MARK2P4, COL11A2, IPO13, KCNH2, DBNL, ZBTB40, RASAL3, RHOJ, CLP1, RP13-395E19.4, DNAJB2, RAP1GAP2, RP11-329N22.2, MTHFR, UAP1L1, ZNF598,
RP11-296O14.2, ANKRD13D, ZNF274, TM6SF2, DNASE1L2, IDH2, BUB3, PCID2, TADA2B, TNS3, QSOX1, CDK5RAP3, NOMO1, CASP10, PLEKHM2, CYP4F22, LHCGR, RPL10P5, FBXO10, RYKP1, GLIS1, HEG1, CRTC1, AC020983.5, GLIPR1L1,
PLSCR5, PTPN5, DHRS13, ENTPD4, EFCAB14, ODC1, PIM3, CTD-2666L21.3, CLEC4GP1, PXDC1, TNFRSF10C, RETREG2, CCDC61, CNTNAP3, DCTN1, ADCY4, LMBR1L, LRRC74A, ADAM15, TRHDE, PDZD9, FNBP1, ANKIB1, GABRR3, HNRNPA1P2,
INSM2, ALPK3, FAM90A15, FAM221B, RP11-778D9.4, OPN3, TSHB, CBY2, STRADBP1, ZNF852, MEPCE, RP11-613C6.4, CUBNP2, NUFIP1, AP000949.1, FAM90A5, RIPK1, VN1R12P, FAM90A14, AC007347.1, FAM90A3, FAM90A18, FAM90A19, FAM90A16, FAM90A9,
RP11-751K21.1, PTTG3P, CICP9, INS-IGF2, RP11-299L17.1, SH3BP4, GDPD5, RPS6KA2, RYR2, PTPRU, RPS24P7, RPS6KA1, SLC9A7, CHRNB3, EXT1, BTBD10, SPACDR, RP11-374M1.10, ZGLP1, AC002310.17, HNRNPA1P36, ARHGEF2, SLC36A4, MEGF6, CSNK2A2,
DOCK10, GGA3, PIK3C2B, ACSS1, VWA5B2, TLE5, MAGEB16, BRAFP1, PKHD1, SGTA, ONECUT2, PDIA3P1, CHST15, SPEG, SSTR1, AL121578.7, SRRM2, PAPPA, SGSH, KDR, CTSLP8, USP20, DOT1L, CTB-85P21.1, CALCB,
CAPZB, RPL21P43, RETSAT, MTOR, GAS2L1, SYNE1, PABPC1L, AKAP13, ASB1, ECE1, ZNF391, PTTG1IP, METTL24, CTNNB1, TP53I11, ATP9A, TIE1, NUBPL, BTNL9, RAG1, SRSF10P1, CTSD, TMEM181, RP11-424C20.2, ITM2C,
AQP5, CTC-512J14.1, DDR1, KIF20A, TMTC4, DHX16, SCAP, PPIP5K1, TNFRSF14, MLLT6, MAP3K11, MAPKAPK2, PRH1-PRR4, SNX29, TMEM127, CHGA, CROCCP4, ZMYND12, MECP2, GBF1, TPRA1, PDPK1, DAPK3, RP11-631M21.7, TP53INP2,
ZC3H18, NPIPB15, TUBGCP6, HSPG2, RB1CC1, NCAPG2, RP11-934B9.3, MBTPS1, HERC3, RP11-216N21.2, TTLL7, ANTKMT, CDH5, SNX33, DENND11, DYSF, ACO2, RBM18, CA4, RP11-429P3.2, RP11-667M19.9, LTBP1, ECSCR, IGFBP3, LZTR1,
ZNF652, F2, CLU, APOBR, SF1, SIDT2, UNC119B, LEFTY2, ACTR1A, RUSC2, CD81, HMGN4, ANXA6, SHROOM3, EHBP1L1, ELAPOR1, TBCC, ABHD2, MED18, SLC44A3, RPS20P21, APH1A, RPL21P11, NEK7, AOPEP
